Organism: Caenorhabditis elegans
Source: Alliance of Genome Resources disease annotations
Evidence codes: IEA electronic annotation

Associated genes (1):
- osm-12 (BBSome complex member bbs-7): implicated via orthology, IEA based on BBS7 (Hsa), Bbs7 (Mmu)

Disease: Bardet-Biedl syndrome 7
A Bardet-Biedl syndrome characterized by retinitis pigmentosa, postaxial polydactyly, impaired intellectual development, obesity, renal anomalies, and hypogenitalism that has material basis in homozygous mutation in the BBS7 gene on chromosome 4q27.
Identifier: DOID:0110129
Synonyms: BBS7; BBS7-RELATED CILIOPATHY; BBS7-related condition
Parent terms: is a Bardet-Biedl syndrome
